microRNA set: Regulation of actin cytoskeleton (part 1 of 2)
Species: Homo sapiens
Database: miEAA, KEGG mature

microRNAs (1958):
hsa-let-7a-2-3p, hsa-let-7a-3p, hsa-let-7a-5p, hsa-let-7b-3p, hsa-let-7b-5p, hsa-let-7c-3p, hsa-let-7c-5p, hsa-let-7d-5p, hsa-let-7e-5p, hsa-let-7f-1-3p, hsa-let-7f-5p, hsa-let-7g-3p, hsa-let-7g-5p, hsa-let-7i-3p, hsa-let-7i-5p, hsa-miR-1-3p, hsa-miR-1-5p, hsa-miR-100-3p, hsa-miR-100-5p, hsa-miR-101-3p, hsa-miR-101-5p, hsa-miR-103a-2-5p, hsa-miR-103a-3p, hsa-miR-103b, hsa-miR-105-5p,
hsa-miR-106a-3p, hsa-miR-106a-5p, hsa-miR-106b-3p, hsa-miR-106b-5p, hsa-miR-107, hsa-miR-10a-5p, hsa-miR-10b-3p, hsa-miR-10b-5p, hsa-miR-1178-3p, hsa-miR-1178-5p, hsa-miR-1179, hsa-miR-1180-3p, hsa-miR-1180-5p, hsa-miR-1182, hsa-miR-1184, hsa-miR-1185-5p, hsa-miR-1193, hsa-miR-1197, hsa-miR-1199-3p, hsa-miR-1199-5p, hsa-miR-1200, hsa-miR-1202, hsa-miR-1205, hsa-miR-1206, hsa-miR-1207-3p,
hsa-miR-1207-5p, hsa-miR-122-3p, hsa-miR-122-5p, hsa-miR-1224-3p, hsa-miR-1224-5p, hsa-miR-1225-3p, hsa-miR-1226-3p, hsa-miR-1226-5p, hsa-miR-1227-3p, hsa-miR-1227-5p, hsa-miR-1228-3p, hsa-miR-1229-3p, hsa-miR-122b-3p, hsa-miR-1233-3p, hsa-miR-1233-5p, hsa-miR-1234-3p, hsa-miR-1236-3p, hsa-miR-1237-3p, hsa-miR-1237-5p, hsa-miR-1238-3p, hsa-miR-1238-5p, hsa-miR-124-3p, hsa-miR-124-5p, hsa-miR-1244, hsa-miR-1245b-3p,
hsa-miR-1247-3p, hsa-miR-1248, hsa-miR-1249-5p, hsa-miR-1250-3p, hsa-miR-1251-3p, hsa-miR-1252-3p, hsa-miR-1252-5p, hsa-miR-1253, hsa-miR-1255a, hsa-miR-1255b-2-3p, hsa-miR-1255b-5p, hsa-miR-1256, hsa-miR-1257, hsa-miR-125a-3p, hsa-miR-125a-5p, hsa-miR-125b-1-3p, hsa-miR-125b-2-3p, hsa-miR-125b-5p, hsa-miR-126-3p, hsa-miR-126-5p, hsa-miR-1260a, hsa-miR-1260b, hsa-miR-1262, hsa-miR-1265, hsa-miR-1266-5p,
hsa-miR-1267, hsa-miR-1268a, hsa-miR-1268b, hsa-miR-127-3p, hsa-miR-127-5p, hsa-miR-1271-5p, hsa-miR-1272, hsa-miR-1273h-3p, hsa-miR-1273h-5p, hsa-miR-1275, hsa-miR-1276, hsa-miR-1277-5p, hsa-miR-1279, hsa-miR-128-1-5p, hsa-miR-128-2-5p, hsa-miR-128-3p, hsa-miR-1281, hsa-miR-1283, hsa-miR-1284, hsa-miR-1285-3p, hsa-miR-1286, hsa-miR-1287-3p, hsa-miR-1287-5p, hsa-miR-1288-5p, hsa-miR-129-1-3p,
hsa-miR-129-2-3p, hsa-miR-129-5p, hsa-miR-1292-5p, hsa-miR-1293, hsa-miR-1294, hsa-miR-1295a, hsa-miR-1295b-5p, hsa-miR-1296-3p, hsa-miR-1296-5p, hsa-miR-1297, hsa-miR-1298-5p, hsa-miR-1299, hsa-miR-1301-3p, hsa-miR-1301-5p, hsa-miR-1303, hsa-miR-1304-3p, hsa-miR-1304-5p, hsa-miR-1305, hsa-miR-1306-5p, hsa-miR-1307-3p, hsa-miR-130a-3p, hsa-miR-130a-5p, hsa-miR-130b-3p, hsa-miR-130b-5p, hsa-miR-132-3p,
hsa-miR-1321, hsa-miR-1322, hsa-miR-1323, hsa-miR-1324, hsa-miR-133a-3p, hsa-miR-133a-5p, hsa-miR-133b, hsa-miR-134-3p, hsa-miR-134-5p, hsa-miR-1343-3p, hsa-miR-1343-5p, hsa-miR-135a-5p, hsa-miR-135b-3p, hsa-miR-135b-5p, hsa-miR-136-3p, hsa-miR-136-5p, hsa-miR-137-3p, hsa-miR-138-1-3p, hsa-miR-138-2-3p, hsa-miR-138-5p, hsa-miR-139-3p, hsa-miR-139-5p, hsa-miR-140-3p, hsa-miR-140-5p, hsa-miR-141-3p,
hsa-miR-142-3p, hsa-miR-142-5p, hsa-miR-143-3p, hsa-miR-143-5p, hsa-miR-144-3p, hsa-miR-144-5p, hsa-miR-145-5p, hsa-miR-1468-3p, hsa-miR-146a-3p, hsa-miR-146a-5p, hsa-miR-146b-3p, hsa-miR-146b-5p, hsa-miR-1470, hsa-miR-147a, hsa-miR-148a-3p, hsa-miR-148a-5p, hsa-miR-148b-3p, hsa-miR-148b-5p, hsa-miR-149-3p, hsa-miR-149-5p, hsa-miR-150-5p, hsa-miR-151a-5p, hsa-miR-151b, hsa-miR-152-3p, hsa-miR-152-5p,
hsa-miR-153-5p, hsa-miR-1538, hsa-miR-154-3p, hsa-miR-154-5p, hsa-miR-155-5p, hsa-miR-1587, hsa-miR-15a-3p, hsa-miR-15a-5p, hsa-miR-15b-3p, hsa-miR-15b-5p, hsa-miR-16-1-3p, hsa-miR-16-2-3p, hsa-miR-16-5p, hsa-miR-17-3p, hsa-miR-17-5p, hsa-miR-181a-2-3p, hsa-miR-181a-5p, hsa-miR-181b-2-3p, hsa-miR-181b-3p, hsa-miR-181b-5p, hsa-miR-181c-3p, hsa-miR-181c-5p, hsa-miR-181d-5p, hsa-miR-182-3p, hsa-miR-182-5p,
hsa-miR-1825, hsa-miR-1827, hsa-miR-183-3p, hsa-miR-183-5p, hsa-miR-184, hsa-miR-185-3p, hsa-miR-185-5p, hsa-miR-186-3p, hsa-miR-186-5p, hsa-miR-188-3p, hsa-miR-188-5p, hsa-miR-18a-3p, hsa-miR-18a-5p, hsa-miR-18b-3p, hsa-miR-18b-5p, hsa-miR-1908-3p, hsa-miR-1908-5p, hsa-miR-1909-3p, hsa-miR-190a-3p, hsa-miR-191-3p, hsa-miR-191-5p, hsa-miR-1910-3p, hsa-miR-1910-5p, hsa-miR-1912-3p, hsa-miR-1913,
hsa-miR-1914-3p, hsa-miR-1914-5p, hsa-miR-1915-3p, hsa-miR-1915-5p, hsa-miR-192-3p, hsa-miR-192-5p, hsa-miR-193a-3p, hsa-miR-193a-5p, hsa-miR-193b-3p, hsa-miR-193b-5p, hsa-miR-194-3p, hsa-miR-194-5p, hsa-miR-195-3p, hsa-miR-195-5p, hsa-miR-196a-3p, hsa-miR-196a-5p, hsa-miR-196b-3p, hsa-miR-196b-5p, hsa-miR-197-3p, hsa-miR-1972, hsa-miR-1973, hsa-miR-1976, hsa-miR-198, hsa-miR-199a-3p, hsa-miR-199a-5p,
hsa-miR-199b-3p, hsa-miR-199b-5p, hsa-miR-19a-3p, hsa-miR-19b-1-5p, hsa-miR-19b-3p, hsa-miR-200a-3p, hsa-miR-200b-3p, hsa-miR-200b-5p, hsa-miR-200c-3p, hsa-miR-202-3p, hsa-miR-203a-3p, hsa-miR-203a-5p, hsa-miR-203b-3p, hsa-miR-204-3p, hsa-miR-204-5p, hsa-miR-205-3p, hsa-miR-205-5p, hsa-miR-2053, hsa-miR-2054, hsa-miR-206, hsa-miR-208a-3p, hsa-miR-208b-3p, hsa-miR-20a-3p, hsa-miR-20a-5p, hsa-miR-20b-3p,
hsa-miR-20b-5p, hsa-miR-21-3p, hsa-miR-21-5p, hsa-miR-210-3p, hsa-miR-211-3p, hsa-miR-211-5p, hsa-miR-2110, hsa-miR-2113, hsa-miR-2114-3p, hsa-miR-2114-5p, hsa-miR-2115-3p, hsa-miR-2115-5p, hsa-miR-2116-3p, hsa-miR-2116-5p, hsa-miR-2117, hsa-miR-212-3p, hsa-miR-212-5p, hsa-miR-214-3p, hsa-miR-214-5p, hsa-miR-215-5p, hsa-miR-216a-3p, hsa-miR-216a-5p, hsa-miR-216b-3p, hsa-miR-216b-5p, hsa-miR-217-5p,
hsa-miR-218-1-3p, hsa-miR-218-2-3p, hsa-miR-218-5p, hsa-miR-219a-1-3p, hsa-miR-219a-5p, hsa-miR-219b-3p, hsa-miR-219b-5p, hsa-miR-22-3p, hsa-miR-22-5p, hsa-miR-221-3p, hsa-miR-221-5p, hsa-miR-222-3p, hsa-miR-222-5p, hsa-miR-223-3p, hsa-miR-223-5p, hsa-miR-224-3p, hsa-miR-224-5p, hsa-miR-2276-3p, hsa-miR-2276-5p, hsa-miR-2278, hsa-miR-2355-3p, hsa-miR-2392, hsa-miR-23a-3p, hsa-miR-23a-5p, hsa-miR-23b-3p,
hsa-miR-23b-5p, hsa-miR-23c, hsa-miR-24-1-5p, hsa-miR-24-2-5p, hsa-miR-24-3p, hsa-miR-2467-3p, hsa-miR-2467-5p, hsa-miR-25-3p, hsa-miR-25-5p, hsa-miR-2681-5p, hsa-miR-2682-5p, hsa-miR-26a-5p, hsa-miR-26b-3p, hsa-miR-26b-5p, hsa-miR-27a-3p, hsa-miR-27a-5p, hsa-miR-27b-3p, hsa-miR-27b-5p, hsa-miR-28-3p, hsa-miR-28-5p, hsa-miR-2861, hsa-miR-2909, hsa-miR-296-3p, hsa-miR-296-5p, hsa-miR-297,
hsa-miR-298, hsa-miR-29a-3p, hsa-miR-29a-5p, hsa-miR-29b-1-5p, hsa-miR-29b-2-5p, hsa-miR-29b-3p, hsa-miR-29c-3p, hsa-miR-300, hsa-miR-301a-3p, hsa-miR-301a-5p, hsa-miR-301b-3p, hsa-miR-301b-5p, hsa-miR-302a-3p, hsa-miR-302a-5p, hsa-miR-302b-3p, hsa-miR-302b-5p, hsa-miR-302c-3p, hsa-miR-302c-5p, hsa-miR-302d-3p, hsa-miR-302d-5p, hsa-miR-302e, hsa-miR-302f, hsa-miR-3064-3p, hsa-miR-3065-3p, hsa-miR-3065-5p,
hsa-miR-3074-3p, hsa-miR-3074-5p, hsa-miR-30a-3p, hsa-miR-30a-5p, hsa-miR-30b-3p, hsa-miR-30b-5p, hsa-miR-30c-1-3p, hsa-miR-30c-2-3p, hsa-miR-30c-5p, hsa-miR-30d-3p, hsa-miR-30d-5p, hsa-miR-30e-3p, hsa-miR-30e-5p, hsa-miR-31-3p, hsa-miR-31-5p, hsa-miR-3117-3p, hsa-miR-3119, hsa-miR-3120-3p, hsa-miR-3121-3p, hsa-miR-3121-5p, hsa-miR-3122, hsa-miR-3123, hsa-miR-3124-3p, hsa-miR-3125, hsa-miR-3126-3p,
hsa-miR-3126-5p, hsa-miR-3127-3p, hsa-miR-3127-5p, hsa-miR-3128, hsa-miR-3129-3p, hsa-miR-3129-5p, hsa-miR-3130-3p, hsa-miR-3130-5p, hsa-miR-3133, hsa-miR-3134, hsa-miR-3135b, hsa-miR-3136-3p, hsa-miR-3136-5p, hsa-miR-3137, hsa-miR-3140-3p, hsa-miR-3143, hsa-miR-3144-5p, hsa-miR-3145-3p, hsa-miR-3146, hsa-miR-3148, hsa-miR-3149, hsa-miR-3150a-3p, hsa-miR-3150b-3p, hsa-miR-3151-3p, hsa-miR-3151-5p,
hsa-miR-3152-5p, hsa-miR-3153, hsa-miR-3154, hsa-miR-3155a, hsa-miR-3155b, hsa-miR-3156-5p, hsa-miR-3157-3p, hsa-miR-3157-5p, hsa-miR-3158-3p, hsa-miR-3158-5p, hsa-miR-3159, hsa-miR-3160-3p, hsa-miR-3160-5p, hsa-miR-3161, hsa-miR-3162-5p, hsa-miR-3163, hsa-miR-3165, hsa-miR-3167, hsa-miR-3169, hsa-miR-3170, hsa-miR-3173-3p, hsa-miR-3173-5p, hsa-miR-3174, hsa-miR-3175, hsa-miR-3176,
hsa-miR-3177-5p, hsa-miR-3178, hsa-miR-3179, hsa-miR-3180-5p, hsa-miR-3183, hsa-miR-3184-5p, hsa-miR-3185, hsa-miR-3187-3p, hsa-miR-3187-5p, hsa-miR-3188, hsa-miR-3189-3p, hsa-miR-3190-3p, hsa-miR-3190-5p, hsa-miR-3191-3p, hsa-miR-3191-5p, hsa-miR-3192-3p, hsa-miR-3192-5p, hsa-miR-3194-3p, hsa-miR-3194-5p, hsa-miR-3198, hsa-miR-32-5p, hsa-miR-3200-5p, hsa-miR-3202, hsa-miR-320a-3p, hsa-miR-320b,
hsa-miR-320c, hsa-miR-320d, hsa-miR-323a-3p, hsa-miR-323b-3p, hsa-miR-323b-5p, hsa-miR-324-3p, hsa-miR-324-5p, hsa-miR-326, hsa-miR-328-3p, hsa-miR-329-3p, hsa-miR-329-5p, hsa-miR-330-3p, hsa-miR-330-5p, hsa-miR-331-3p, hsa-miR-331-5p, hsa-miR-335-3p, hsa-miR-335-5p, hsa-miR-338-3p, hsa-miR-338-5p, hsa-miR-339-5p, hsa-miR-33a-3p, hsa-miR-33a-5p, hsa-miR-33b-3p, hsa-miR-33b-5p, hsa-miR-340-3p,
hsa-miR-340-5p, hsa-miR-342-3p, hsa-miR-342-5p, hsa-miR-345-3p, hsa-miR-346, hsa-miR-34a-5p, hsa-miR-34b-3p, hsa-miR-34b-5p, hsa-miR-34c-3p, hsa-miR-34c-5p, hsa-miR-3529-3p, hsa-miR-3529-5p, hsa-miR-3605-5p, hsa-miR-3606-3p, hsa-miR-3609, hsa-miR-361-3p, hsa-miR-361-5p, hsa-miR-3610, hsa-miR-3611, hsa-miR-3612, hsa-miR-3613-3p, hsa-miR-3614-3p, hsa-miR-3614-5p, hsa-miR-3615, hsa-miR-3616-3p,
hsa-miR-3616-5p, hsa-miR-3617-3p, hsa-miR-3617-5p, hsa-miR-3619-5p, hsa-miR-362-3p, hsa-miR-3620-5p, hsa-miR-3621, hsa-miR-3622a-3p, hsa-miR-3622b-3p, hsa-miR-3622b-5p, hsa-miR-363-3p, hsa-miR-363-5p, hsa-miR-3646, hsa-miR-3648, hsa-miR-3649, hsa-miR-3650, hsa-miR-3652, hsa-miR-3655, hsa-miR-3658, hsa-miR-3659, hsa-miR-365a-3p, hsa-miR-365b-3p, hsa-miR-3660, hsa-miR-3661, hsa-miR-3662,
hsa-miR-3663-5p, hsa-miR-3664-3p, hsa-miR-3665, hsa-miR-3666, hsa-miR-3667-3p, hsa-miR-3667-5p, hsa-miR-3668, hsa-miR-367-3p, hsa-miR-367-5p, hsa-miR-3670, hsa-miR-3671, hsa-miR-3672, hsa-miR-3674, hsa-miR-3675-3p, hsa-miR-3675-5p, hsa-miR-3677-5p, hsa-miR-3678-3p, hsa-miR-3678-5p, hsa-miR-3679-3p, hsa-miR-3679-5p, hsa-miR-3680-3p, hsa-miR-3681-3p, hsa-miR-3682-3p, hsa-miR-3682-5p, hsa-miR-3684,
hsa-miR-3686, hsa-miR-3688-3p, hsa-miR-3689a-3p, hsa-miR-3689b-3p, hsa-miR-3689c, hsa-miR-3689d, hsa-miR-369-3p, hsa-miR-3690, hsa-miR-3691-3p, hsa-miR-3691-5p, hsa-miR-3692-3p, hsa-miR-3692-5p, hsa-miR-370-3p, hsa-miR-370-5p, hsa-miR-3714, hsa-miR-371a-5p, hsa-miR-371b-3p, hsa-miR-371b-5p, hsa-miR-372-3p, hsa-miR-372-5p, hsa-miR-373-3p, hsa-miR-373-5p, hsa-miR-374a-3p, hsa-miR-374a-5p, hsa-miR-374b-5p,
hsa-miR-374c-5p, hsa-miR-375-3p, hsa-miR-376a-3p, hsa-miR-376a-5p, hsa-miR-376b-3p, hsa-miR-377-3p, hsa-miR-377-5p, hsa-miR-378a-3p, hsa-miR-378a-5p, hsa-miR-378b, hsa-miR-378c, hsa-miR-378d, hsa-miR-378e, hsa-miR-378f, hsa-miR-378g, hsa-miR-378h, hsa-miR-378i, hsa-miR-378j, hsa-miR-379-3p, hsa-miR-379-5p, hsa-miR-380-3p, hsa-miR-380-5p, hsa-miR-381-3p, hsa-miR-381-5p, hsa-miR-382-3p,
hsa-miR-383-3p, hsa-miR-383-5p, hsa-miR-384, hsa-miR-3908, hsa-miR-3909, hsa-miR-3910, hsa-miR-3911, hsa-miR-3912-3p, hsa-miR-3912-5p, hsa-miR-3913-3p, hsa-miR-3913-5p, hsa-miR-3914, hsa-miR-3915, hsa-miR-3916, hsa-miR-3918, hsa-miR-3919, hsa-miR-3920, hsa-miR-3921, hsa-miR-3922-3p, hsa-miR-3924, hsa-miR-3925-3p, hsa-miR-3925-5p, hsa-miR-3926, hsa-miR-3927-3p, hsa-miR-3927-5p,
hsa-miR-3928-3p, hsa-miR-3928-5p, hsa-miR-3929, hsa-miR-3934-3p, hsa-miR-3934-5p, hsa-miR-3935, hsa-miR-3936, hsa-miR-3937, hsa-miR-3941, hsa-miR-3942-5p, hsa-miR-3944-5p, hsa-miR-3960, hsa-miR-3972, hsa-miR-3973, hsa-miR-3975, hsa-miR-3976, hsa-miR-3977, hsa-miR-3978, hsa-miR-409-3p, hsa-miR-410-3p, hsa-miR-410-5p, hsa-miR-411-3p, hsa-miR-411-5p, hsa-miR-412-3p, hsa-miR-422a,
hsa-miR-423-3p, hsa-miR-423-5p, hsa-miR-424-5p, hsa-miR-425-3p, hsa-miR-425-5p, hsa-miR-4251, hsa-miR-4252, hsa-miR-4253, hsa-miR-4254, hsa-miR-4257, hsa-miR-4258, hsa-miR-4260, hsa-miR-4261, hsa-miR-4263, hsa-miR-4264, hsa-miR-4265, hsa-miR-4266, hsa-miR-4267, hsa-miR-4268, hsa-miR-4270, hsa-miR-4271, hsa-miR-4273, hsa-miR-4276, hsa-miR-4277, hsa-miR-4279,
hsa-miR-4280, hsa-miR-4282, hsa-miR-4284, hsa-miR-4286, hsa-miR-4287, hsa-miR-4289, hsa-miR-429, hsa-miR-4290, hsa-miR-4291, hsa-miR-4292, hsa-miR-4294, hsa-miR-4295, hsa-miR-4296, hsa-miR-4297, hsa-miR-4300, hsa-miR-4301, hsa-miR-4302, hsa-miR-4303, hsa-miR-4304, hsa-miR-4306, hsa-miR-4307, hsa-miR-4308, hsa-miR-4309, hsa-miR-4310, hsa-miR-4311,
hsa-miR-4314, hsa-miR-4315, hsa-miR-4316, hsa-miR-4317, hsa-miR-432-3p, hsa-miR-432-5p, hsa-miR-4320, hsa-miR-4322, hsa-miR-4324, hsa-miR-4325, hsa-miR-4328, hsa-miR-4329, hsa-miR-433-3p, hsa-miR-433-5p, hsa-miR-4330, hsa-miR-4418, hsa-miR-4420, hsa-miR-4421, hsa-miR-4422, hsa-miR-4423-5p, hsa-miR-4424, hsa-miR-4426, hsa-miR-4428, hsa-miR-4429, hsa-miR-4430,
hsa-miR-4432, hsa-miR-4433a-3p, hsa-miR-4433b-3p, hsa-miR-4433b-5p, hsa-miR-4434, hsa-miR-4435, hsa-miR-4436a, hsa-miR-4436b-5p, hsa-miR-4437, hsa-miR-4438, hsa-miR-4439, hsa-miR-4441, hsa-miR-4443, hsa-miR-4445-3p, hsa-miR-4445-5p, hsa-miR-4446-3p, hsa-miR-4446-5p, hsa-miR-4447, hsa-miR-4448, hsa-miR-4450, hsa-miR-4451, hsa-miR-4452, hsa-miR-4453, hsa-miR-4455, hsa-miR-4456,
hsa-miR-4457, hsa-miR-4458, hsa-miR-4463, hsa-miR-4464, hsa-miR-4465, hsa-miR-4466, hsa-miR-4467, hsa-miR-4468, hsa-miR-4469, hsa-miR-4471, hsa-miR-4472, hsa-miR-4473, hsa-miR-4476, hsa-miR-4477a, hsa-miR-4477b, hsa-miR-4478, hsa-miR-448, hsa-miR-4480, hsa-miR-4481, hsa-miR-4482-3p, hsa-miR-4482-5p, hsa-miR-4483, hsa-miR-4485-5p, hsa-miR-4487, hsa-miR-4488,
hsa-miR-4489, hsa-miR-4490, hsa-miR-4492, hsa-miR-4493, hsa-miR-4495, hsa-miR-4496, hsa-miR-4498, hsa-miR-449a, hsa-miR-449b-3p, hsa-miR-449b-5p, hsa-miR-449c-5p, hsa-miR-4500, hsa-miR-4501, hsa-miR-4503, hsa-miR-4504, hsa-miR-4505, hsa-miR-4506, hsa-miR-4508, hsa-miR-450a-1-3p, hsa-miR-450a-2-3p, hsa-miR-450b-3p, hsa-miR-450b-5p, hsa-miR-4510, hsa-miR-4511, hsa-miR-4512,
hsa-miR-4513, hsa-miR-4514, hsa-miR-4516, hsa-miR-4517, hsa-miR-4518, hsa-miR-4519, hsa-miR-451a, hsa-miR-451b, hsa-miR-452-3p, hsa-miR-452-5p, hsa-miR-4520-2-3p, hsa-miR-4520-3p, hsa-miR-4521, hsa-miR-4522, hsa-miR-4524a-3p, hsa-miR-4524a-5p, hsa-miR-4524b-3p, hsa-miR-4524b-5p, hsa-miR-4525, hsa-miR-4526, hsa-miR-4528, hsa-miR-4529-5p, hsa-miR-4530, hsa-miR-4531, hsa-miR-4533,
hsa-miR-4534, hsa-miR-4536-5p, hsa-miR-4537, hsa-miR-4538, hsa-miR-4539, hsa-miR-454-3p, hsa-miR-454-5p, hsa-miR-455-3p, hsa-miR-455-5p, hsa-miR-4632-3p, hsa-miR-4633-3p, hsa-miR-4633-5p, hsa-miR-4634, hsa-miR-4635, hsa-miR-4638-3p, hsa-miR-4638-5p, hsa-miR-4639-3p, hsa-miR-4640-3p, hsa-miR-4640-5p, hsa-miR-4641, hsa-miR-4642, hsa-miR-4643, hsa-miR-4644, hsa-miR-4645-3p, hsa-miR-4645-5p,
hsa-miR-4646-3p, hsa-miR-4646-5p, hsa-miR-4647, hsa-miR-4648, hsa-miR-4649-3p, hsa-miR-4650-3p, hsa-miR-4650-5p, hsa-miR-4651, hsa-miR-4652-3p, hsa-miR-4652-5p, hsa-miR-4653-3p, hsa-miR-4653-5p, hsa-miR-4654, hsa-miR-4656, hsa-miR-4658, hsa-miR-4659a-3p, hsa-miR-4659a-5p, hsa-miR-4659b-3p, hsa-miR-4659b-5p, hsa-miR-466, hsa-miR-4660, hsa-miR-4661-3p, hsa-miR-4662a-5p, hsa-miR-4662b, hsa-miR-4664-5p,
hsa-miR-4665-3p, hsa-miR-4665-5p, hsa-miR-4666a-3p, hsa-miR-4666b, hsa-miR-4667-3p, hsa-miR-4668-3p, hsa-miR-4668-5p, hsa-miR-4670-3p, hsa-miR-4671-3p, hsa-miR-4672, hsa-miR-4673, hsa-miR-4674, hsa-miR-4675, hsa-miR-4677-3p, hsa-miR-4677-5p, hsa-miR-4678, hsa-miR-4679, hsa-miR-4680-5p, hsa-miR-4681, hsa-miR-4682, hsa-miR-4683, hsa-miR-4684-3p, hsa-miR-4684-5p, hsa-miR-4685-3p, hsa-miR-4685-5p,
hsa-miR-4686, hsa-miR-4687-3p, hsa-miR-4687-5p, hsa-miR-4688, hsa-miR-4689, hsa-miR-4690-3p, hsa-miR-4690-5p, hsa-miR-4691-3p, hsa-miR-4691-5p, hsa-miR-4692, hsa-miR-4693-3p, hsa-miR-4694-3p, hsa-miR-4694-5p, hsa-miR-4695-3p, hsa-miR-4695-5p, hsa-miR-4696, hsa-miR-4697-3p, hsa-miR-4697-5p, hsa-miR-4698, hsa-miR-4699-5p, hsa-miR-4700-3p, hsa-miR-4701-3p, hsa-miR-4701-5p, hsa-miR-4703-3p, hsa-miR-4703-5p,
hsa-miR-4705, hsa-miR-4706, hsa-miR-4707-5p, hsa-miR-4708-5p, hsa-miR-4709-3p, hsa-miR-4710, hsa-miR-4713-5p, hsa-miR-4714-5p, hsa-miR-4716-3p, hsa-miR-4717-3p, hsa-miR-4719, hsa-miR-4720-3p, hsa-miR-4720-5p, hsa-miR-4721, hsa-miR-4722-3p, hsa-miR-4722-5p, hsa-miR-4723-3p, hsa-miR-4723-5p, hsa-miR-4724-5p, hsa-miR-4725-3p, hsa-miR-4725-5p, hsa-miR-4726-3p, hsa-miR-4726-5p, hsa-miR-4727-5p, hsa-miR-4728-3p
